GO term: superoxide-generating NAD(P)H oxidase activity
Species: Mus musculus
Database: Gene Ontology annotations
Description: Catalysis of the reaction: NAD(P)H + O2 = NAD(P)H + O2-.
Identifier: GO:0016175
Parent terms: is a oxidoreductase activity, acting on NAD(P)H, oxygen as acceptor
Child terms with annotated genes: superoxide-generating NADPH oxidase activity (4)
Aspect: molecular function
Evidence codes: IBA biological aspect of ancestor; IDA direct assay; IEA electronic annotation; IMP mutant phenotype; ISO sequence orthology

Genes annotated directly (10):
- Cyba (cytochrome b-245, alpha polypeptide): contributes to, IBA; ISO; IEA
- Cybb (cytochrome b-245, beta polypeptide): contributes to, IEA; ISO | enables, IDA PMID:22493499; IBA; IEA
- Duox1 (dual oxidase 1): enables, IBA
- Duox2 (dual oxidase 2): enables, IBA
- Ncf1 (neutrophil cytosolic factor 1): enables, IEA; ISO; ISO PMID:10647999
- Ncf2 (neutrophil cytosolic factor 2): contributes to, IDA PMID:9490028; ISO PMID:10647999
- Nos3 (nitric oxide synthase 3, endothelial cell): enables, IDA PMID:28128438
- Nox1 (NADPH oxidase 1): enables, IDA PMID:16724959; IMP (occurs in fibroblast) PMID:18397177; IDA PMID:12473664; IBA; 2 more
- Nox3 (NADPH oxidase 3): enables, IDA PMID:15326186; IMP PMID:15326186; IDA PMID:17140397; IBA; 2 more
- Nox4 (NADPH oxidase 4): enables, IMP PMID:11098048; IMP PMID:15638999; IMP PMID:17942966; IBA; 2 more
